# regulation of Fas signaling pathway

Organism: Mus musculus
Source: Gene Ontology annotations
Aspect: biological process
Evidence codes: IEA electronic annotation; ISO sequence orthology; ISS sequence or structural similarity

Any process that modulates the frequency, rate or extent of Fas signaling pathway.

Genes annotated directly (3):
- Sp100 (nuclear antigen Sp100): involved in, ISS; ISO
- Zdhhc7 (zinc finger, DHHC domain containing 7): involved in, ISS; IEA; ISO
- Csprs (component of Sp100-rs): involved in, ISO

Further genes annotated to more specific terms (2):
Smad5 Tmbim1

Identifier: GO:1902044
Synonyms: regulation of Apo-1 signaling pathway; regulation of CD95 signaling pathway; regulation of Fas receptor signaling pathway; regulation of FasR signaling pathway
Parent terms: is a regulation of signal transduction
Regulates: regulates Fas signaling pathway
Child terms with annotated genes: negative regulation of Fas signaling pathway (2)
